iModulon: PhoP-1 – Phosphate Limitation 1 iModulon
Species: Bacillus subtilis 168
Database: iModulonDB, dataset nicolas
Regulator: PhoP  and  SigA
Function: High-affinity phosphate uptake, teichuronic acid production pseudogene.
Category: Elements
Overlap with the known regulon: precision 73%, recall 11%
Method: independent component analysis of an RNA expression compendium
Expression variance explained: 0.15%

Member genes:
- ykoL (BSU_13330): unknown [Function unknown]
- BSU_misc_RNA_27 (BSU__misc_RNA_27)
- pstBB (BSU_24950): phosphate [SW|ABC transporter] (ATP-binding protein) [Inorganic ion transport and metabolism]
- pstBA (BSU_24960): phosphate [SW|ABC transporter] (ATP-binding protein)
- pstA (BSU_24970): phosphate [SW|ABC transporter] (permease) [Inorganic ion transport and metabolism]
- pstC (BSU_24980): phosphate [SW|ABC transporter] (permease) [Inorganic ion transport and metabolism]
- pstS (BSU_24990): phosphate [SW|ABC transporter] (binding protein) [Inorganic ion transport and metabolism]
- pipA (new_2840767_2840964_c): independent transcript
- guaC (BSU_32130): GMP reductase [Nucleotide transport and metabolism]
- tuaA/1 (BSU_35609): lipid carrier sugar transferase
- tuaA/2 (BSU_35610): lipid carrier sugar transferase
